Organism: Homo sapiens
Source: Enrichr library BioPlex 2017
Set type: proteins that physically interact with the named protein or belong to its complex
Resource: http://bioplex.hms.harvard.edu/

Genes (22):
- AHSG (alpha 2-HS glycoprotein)
- ALB (albumin)
- APOA1 (apolipoprotein A1)
- C3 (complement C3)
- FGA (fibrinogen alpha chain)
- FGB (fibrinogen beta chain)
- FGG (fibrinogen gamma chain)
- HBA2 (hemoglobin subunit alpha 2)
- HBB (hemoglobin subunit beta)
- HERC2 (HECT and RLD domain containing E3 ubiquitin protein ligase 2)
- HP (haptoglobin)
- IGHG2 (immunoglobulin heavy constant gamma 2 (G2m marker))
- MAPKAPK5 (MAPK activated protein kinase 5)
- NEURL4 (neuralized E3 ubiquitin protein ligase 4)
- ORM1 (orosomucoid 1)
- SERPINA1 (serpin family A member 1)
- SERPINB4 (serpin family B member 4)
- TF (transferrin)
- ZNF28 (zinc finger protein 28)
- ZNF7 (zinc finger protein 7)
- ZNF813 (zinc finger protein 813)
- ZNF92 (zinc finger protein 92)

Set: MAPK6
